GNF-Pf-4325
Homo sapiens, DSigDB

Evidence: text mining of abstracts

Genes named with it (15):
- ABCA1 (ATP binding cassette subfamily A member 1): PMID 20212108, 23444236, 24333448, 24801387, 23903699, 24135057
- AURKB (aurora kinase B): PMID 21269498, 22790444, 20919451, 20106976, 22216226, 22491426
- BDNF-AS (BDNF antisense RNA): PMID 24121128, 24503120, 24096136, 22561407, 21960964, 22215603
- CASP3 (caspase 3): PMID 23525555, 22949229, 22173970, 23067223, 21317287, 22310775
- EIF4A1 (eukaryotic translation initiation factor 4A1): PMID 23054596, 19934253, 20691769, 24895127, 24895127, 24895127
- EPHB2 (EPH receptor B2): PMID 20568119, 22457507, 22584352, 24452062, 21317287, 21098738
- INS (insulin): PMID 19934253, 20919451, 21757713, 21386087, 21148343, 21098738
- MAPK14 (mitogen-activated protein kinase 14): PMID 20187982, 21757713, 20004242, 23727352, 22404972, 23285690
- MAPK3 (mitogen-activated protein kinase 3): PMID 20151243, 20405237, 22584352, 24553734, 20004242, 24457151
- MAPK8 (mitogen-activated protein kinase 8): PMID 21438496, 23067223, 21909619, 20926661, 22615491
- MTOR (mechanistic target of rapamycin kinase): PMID 24801387, 19917724, 21757713, 22921929, 21320501, 21098662
- POLD4 (DNA polymerase delta 4, accessory subunit): PMID 23444236, 20187982, 22634178, 19917724, 20405237, 21757713
- RNASEH2A (ribonuclease H2 subunit A): PMID 22790444, 23498914, 23582782, 23582782, 21946058, 21438496
- SLC25A20 (solute carrier family 25 member 20): PMID 21240917, 21098678, 20042897, 20164343, 20538047, 22792408
- TNF (tumor necrosis factor): PMID 22323716, 20187982, 20591669, 22129459, 24135057, 23582782
